# MP_ABNORMAL_RHOMBOMERE_5_MORPHOLOGY

Organism: Mus musculus
Source: MSigDB 2026.2.Mm, Mammalian Phenotype Ontology

any structural anomaly of the fifth transiently divided segment of the developing rhombencephalon; rhombomeres are lineage restricted, express different genes from one another, and adopt different developmental fates; rhombomeres are numbered in caudal to rostral order

Members (7):
Ldb1, Gbx2, Hoxa1, Zic2, Mafb, Lmx1a, Egr2

Exact source: MP:0012800
